Module: M14.3 Protein modification
Species: Homo sapiens
Database: BloodGen3 blood transcription modules
Module aggregate: A2
Method: co-expression across 16 blood transcriptome conditions

Genes (39):
ADD3 AP1G2 BBX CKAP5 DCTN5 DDX56 DNAL4 EFTUD2 FAM133B FAM53B GOLGA3 HDAC3 LARP7 LMF2 HS.294603 MAPK1IP1L MGAT2 MTDH NELFB PILRB PTPN11 PYCR2 RABEP1 RARS1 RASSF1
RBM15 SAFB2 SDHA SMARCD1 STARD7 SUPT16H TCF20 TDG TRRAP TUFM USP1 WDR59 XYLT2 ZFR
